Organism: Candida albicans SC5314
Source: Gene Ontology annotations
Aspect: biological process
Evidence codes: IMP mutant phenotype

Genes annotated directly (1):
- PPZ1 (salt homeostasis regulator): acts upstream of or within, IMP PMID:39709149

Further genes annotated to more specific terms (16):
- IML1 (Iml1p)
- TSC2 (Tsc2p)
- CAALFM_C304460WA (uncharacterized protein)
- CAALFM_CR01130WA (uncharacterized protein)
- RHB1 (putative GTPase)
- GCN2 (serine/threonine-protein kinase)
- CAALFM_C702090CA (uncharacterized protein)
- CAALFM_C104780CA (uncharacterized protein)
- NPR2 (nitrogen permease regulating protein)
- GCN3 (translation initiation factor eIF2B subunit alpha)
- SNF1 (AMP-activated serine/threonine-protein kinase catalytic subunit)
- GTR1 (Rag GTPase)
- SEH1 (Seh1p)
- CAALFM_CR08680CA (uncharacterized protein)
- CAALFM_CR03180WA (uncharacterized protein)
- CAALFM_CR10510WA (uncharacterized protein)

GO term: regulation of TORC1 signaling
Any process that modulates the frequency, rate or extent of TORC1 signaling.
Identifier: GO:1903432
Synonyms: regulation of TORC1 signal transduction
Parent terms: is a regulation of TOR signaling
Regulates: regulates TORC1 signaling
Child terms with annotated genes: negative regulation of TORC1 signaling (10); positive regulation of TORC1 signaling (8)
